# THYMIDINE MONOPHOSPHATE

Organism: Homo sapiens
Source: Probes & Drugs

Targets (5):
- TK1 (thymidine kinase 1): inhibitor
- TMP1: inhibitor
- THYA: biochemical pActivity 4.93
- DHFR (dihydrofolate reductase): biochemical pActivity 4.49
- TMK: biochemical pActivity 6.26
